# NADPH peroxidase activity

Organism: Sus scrofa
Source: Gene Ontology annotations
Aspect: molecular function
Evidence codes: IEA electronic annotation; ISS sequence or structural similarity

Catalysis of the reaction: H2O2 + H+ + NADPH = 2 H2O + NADP+.

Genes annotated directly (1):
- TXNRD1 (thioredoxin reductase 1): enables, IEA; ISS

Identifier: GO:0050137
Parent terms: is a peroxidase activity
